Organism: Homo sapiens
Source: miEAA, GO Annotations indirect mature

microRNAs (91):
- hsa-miR-6844
- hsa-miR-561-3p
- hsa-miR-4771
- hsa-miR-4308
- hsa-miR-4675
- hsa-miR-130a-3p
- hsa-miR-6738-5p
- hsa-miR-4254
- hsa-miR-1224-3p
- hsa-miR-301a-3p
- hsa-miR-484
- hsa-miR-6867-3p
- hsa-miR-3622b-3p
- hsa-miR-8085
- hsa-miR-423-5p
- hsa-miR-3666
- hsa-miR-3682-5p
- hsa-miR-2467-3p
- hsa-miR-1304-5p
- hsa-miR-98-5p
- hsa-miR-4422
- hsa-miR-491-5p
- hsa-miR-548e-5p
- hsa-miR-185-3p
- hsa-miR-6790-5p
- hsa-miR-8081
- hsa-miR-6793-3p
- hsa-miR-454-3p
- hsa-miR-4658
- hsa-miR-4511
- hsa-miR-4758-5p
- hsa-miR-607
- hsa-miR-629-3p
- hsa-miR-125b-5p
- hsa-miR-188-5p
- hsa-miR-6846-5p
- hsa-miR-873-3p
- hsa-miR-6731-5p
- hsa-miR-18a-3p
- hsa-miR-1909-5p
- hsa-miR-3184-5p
- hsa-miR-3613-3p
- hsa-miR-6820-5p
- hsa-miR-610
- hsa-miR-1273h-3p
- hsa-miR-580-3p
- hsa-miR-518a-5p
- hsa-miR-766-3p
- hsa-miR-1238-5p
- hsa-miR-499b-5p
- hsa-miR-6895-5p
- hsa-miR-4306
- hsa-miR-4323
- hsa-miR-4295
- hsa-miR-301b-3p
- hsa-miR-1343-5p
- hsa-miR-6825-5p
- hsa-miR-6805-5p
- hsa-miR-1226-5p
- hsa-miR-939-5p
- hsa-miR-4713-5p
- hsa-miR-3175
- hsa-miR-4668-5p
- hsa-miR-935
- hsa-miR-634
- hsa-miR-3166
- hsa-miR-4644
- hsa-miR-6510-5p
- hsa-miR-6814-5p
- hsa-miR-6848-5p
- hsa-miR-5194
- hsa-miR-185-5p
- hsa-miR-138-1-3p
- hsa-miR-3150a-3p
- hsa-miR-129-5p
- hsa-miR-130b-3p
- hsa-miR-1229-3p
- hsa-miR-6734-5p
- hsa-miR-527
- hsa-miR-19b-3p
- hsa-miR-4758-3p
- hsa-miR-1199-3p
- hsa-miR-6834-5p
- hsa-miR-19a-3p
- hsa-miR-4741
- hsa-miR-449b-3p
- hsa-miR-1914-3p
- hsa-miR-93-5p
- hsa-miR-16-5p
- hsa-miR-6763-5p
- hsa-miR-3622a-3p

microRNA set: folate transmembrane transport (GO:0098838)
